Compound: COBICISTAT
Species: Homo sapiens
Database: Probes & Drugs

Targets (7):
- ABCG2 (ATP binding cassette subfamily G member 2 (JR blood group)): cellular pActivity 4.23
- CYP2D6 (cytochrome P450 family 2 subfamily D member 6 (gene/pseudogene)): biochemical pActivity 5.04
- CYP3A4 (cytochrome P450 family 3 subfamily A member 4): inhibitor; biochemical pActivity 6.82
- CYP3A43 (cytochrome P450 family 3 subfamily A member 43): inhibitor; drug target
- CYP3A5 (cytochrome P450 family 3 subfamily A member 5): inhibitor; drug target
- CYP3A7 (cytochrome P450 family 3 subfamily A member 7): inhibitor; drug target
- REP: biochemical pActivity 5.42
